adult antennal lobe projection neuron DC2 adPN
Drosophila melanogaster, Alliance of Genome Resources curated wild-type expression

Adult uniglomerular antennal lobe projection neuron from the ad neuroblast (ALad1) lineage whose dendrites mainly innervate antennal lobe glomerulus DC2. This is the third cell type to be generated post-embryonically by neuroblast ALad1 (Yu et al., 2010). There are around two of these per hemisphere, they fasciculate with the medial antennal lobe tract and they are cholinergic (Bates et al., 2020).

Identifier: FBbt:00067354
Synonyms: DC2 adPN; DC2_adPN
Parent terms: is a secondary neuron; is a adult olfactory projection neuron; is a antennal lobe projection neuron to mushroom body; is a adult antennal lobe projection neuron to lateral horn; is a adult cholinergic neuron; is a adult uniglomerular antennal lobe projection neuron adPN

Genes expressed here (1):
- acj6 (abnormal chemosensory jump 6): (adult stage, in situ reporter) PMID:20808769
